Transcription factor: NKX6-1 (NK6 homeobox 1)
Species: Homo sapiens
Database: ChEA3 tissue library, breast
Content: genes co-expressed with the factor in samples of this tissue

Co-expressed genes (300):
SLC66A2P1, RP11-136I13.1, SLC6A18, SOX21, CLIC4P3, CNN2P1, RP11-113D6.3, RP11-158C21.2, RPL23AP3, PITX3, TOMM22P3, SYF2P1, RP11-347H15.6, PRSS3P5, AC005255.6, OR10B1P, CTBP2P3, GSTM2P1, AC016696.1, IFNA5, RP11-12D5.3, WBP1LP11, RP11-788A1.1, TSEN15P3, HTR1A,
IGHV3-54, RP11-457P14.6, KRTAP9-12P, RPL12P45, MYO1H, RPL30P6, RPL12P40, FTLP16, AC114783.1, RP1-144C9.2, ZACNP1, FKBP4P8, SDHCP1, RP11-643N23.2, KRTAP12-4, SLC22A11, RP11-758I14.2, KCNV2, RP11-350E12.5, RP11-139E19.2, PPY, JPH3, IL27, AC006326.3, NAP1L4P2,
RP4-620E11.5, RP5-1014O16.1, OR5F2P, H1-7, OR7E97P, RPL23AP83, REM2, OR7A10, GPHB5, RPL6P2, OR2J3, CHCHD4P5, CFL1P8, HMGN2P21, KRTAP10-12, OR13J1, CD300C, RP6-29D12.2, KRT3, OR51A5P, TMEM59L, OR10H5, PSMA3P1, KRT18P14, RP11-368M16.6,
FKBP4P7, GLRA4, OR6C75, RP11-160N1.8, MTND4P8, ACTL7A, PRM2, TRGV5P, CDH16, GEMIN8P3, LETM1P2, KRT35, RPL12P18, RPL36AP33, TSEN2P1, RP11-832N8.1, OR5M3, RP11-328P23.2, TEX44, PAICSP2, PHOX2A, TRBV7-2, GK2, DEFT1P, TRBV29OR9-2,
OR2AG2, C20orf202, TMEM38A, MYBPC3, RPL17P35, RP11-566K19.8, ASIP, SLC29A4P1, RP4-673D20.3, ERVW-2, CYCSP44, RP11-320P11.1, PRM3, RABGEF1, LCN8, RP11-216M21.8, CYCSP40, ADGRB2, RPN1, STOML1, LRRC3C, FAM25BP, RP11-629P16.1, AL356806.3, SLC25A5P9,
C11orf87, SLC5A11, RP11-535I24.2, RP11-388E23.3, ATP6V1E1P1, ZNRF4, RAB6B, OR6L1P, RP11-336N8.2, CNIH2, RP11-374M1.10, OR7H1P, RPSAP65, RP11-767C4.1, SPATA31F3, SUPT20HL1, MAPKAPK5P1, SLX9P3, QRFP, GS1-388B5.3, OR7E19P, ESPNL, DPF1, RP11-415K20.1, MBL3P,
TNP2, NYNRIN, SOX3, OR8D2, RP11-340I6.5, KIR2DS4, MAGEE2, CTD-2021A8.2, TRBV20OR9-2, SCRT1, TNFRSF8, TRBV10-3, CTD-2571E19.3, CD40, TARS2P1, OR14K1, OR9Q2, ALX1, OR7E154P, CTD-2195M18.2, KIF4B, RP11-203F10.1, RPL12P43, SAGE3P, RPS17P8,
FTLP4, EGLN1P1, CDRT15, ZSCAN1, PPP2R2B, YPEL4, SRRM4, CDV3P1, APOBR, PAICSP3, CYP11B2, RP11-146D12.5, SLC6A2, RP11-561N12.5, SLC25A47P1, AC012354.8, RP11-364M6.1, RPL23AP72, CTD-2026D23.1, ALG1L12P, RP11-1166P10.6, RPL35AP35, OR51V1, DKKL1P1, SCN2B,
DBX1, FGD2, RP1-95L4.4, BSN, GAST, SIGLEC20P, CICP11, RP4-593M8.1, TRIM60P19, ARF1P3, RP11-77O7.1, IGHV1-24, PHKG1P2, PROK1, RP11-555K2.2, OR8R1P, RP1-319M7.2, MAFA, RP4-756H11.4, GPR148, BHLHE23, RPL23AP41, CHCT1, CCM2L, USP17L5,
NPAS4, TEX26, ABC12-47964100C23.1, DNAH17, PRPF40B, RUNDC3B, TRBV11-3, HNRNPDLP4, RPS2P1, FAM166AP10, RP11-478C1.8, RPL23AP12, FAM153CP, RP11-613E4.4, RP11-814E24.3, ABCC6P2, OR2Y1, GPC5, CTD-2587H24.1, ALPK2, RP11-344N17.12, ATP5MC2P1, VPS37D, ERP29P1, RCC2P4,
LUZP2, RP11-402P6.15, SIGLEC1, CRYGB, SLC22A25, DOCK11P1, HGH1, TPT1P8, RP11-568K15.2, TEX13D, RP11-740N7.4, ASMT, DGKG, RP11-219H23.2, SUMO2P3, OR7A15P, OR1S2, PRDM10, AC118758.1, TMEM179, NTRK1, NTN1, SLC25A6P1, SOX8, GARIN5B,
RP11-385J1.3, RP11-589C21.2, HMGB3P23, RP11-149F8.4, ABHD17AP9, RP11-497H16.7, OR51T1, RP11-639F1.3, PCMTD1P2, RPL5P11, OR8A1, HRK, GHRHR, TRAV12-2, ISM2, CCDC63, KRTAP5-4, GPR142, LRRC72, KASH5, OR1E1, RP11-86K22.1, ZNF584, OR4C11, MTHFD2P6
